NONHSAG006136
Homo sapiens, miEAA, NPInter mature

microRNAs (20):
- hsa-miR-129-5p
- hsa-miR-135b-5p
- hsa-miR-155-3p
- hsa-miR-185-3p
- hsa-miR-19b-1-5p
- hsa-miR-212-5p
- hsa-miR-214-5p
- hsa-miR-296-3p
- hsa-miR-324-3p
- hsa-miR-373-3p
- hsa-miR-375-3p
- hsa-miR-4306
- hsa-miR-454-3p
- hsa-miR-4644
- hsa-miR-5195-3p
- hsa-miR-520f-3p
- hsa-miR-551a
- hsa-miR-551b-5p
- hsa-miR-615-3p
- hsa-miR-874-3p
